Relations of Homo sapiens PRR23D1 in curated interaction databases, through Pathway Commons

PRR23D1 interacts with IQUB (IntAct/BioGRID) [PMID 32296183].